Staphylococcus ureilyticus: curated Gene Ontology annotations
Source: UniProt-GOA
Evidence codes: EXP inferred from experiment

extracellular region (cellular component, GO:0005576)
- P85223 (Hemolysin H2U): located in, EXP PMID:18752624
- P85222 (Hemolysin H1U): located in, EXP PMID:18752624
- P85224 (Hemolysin H3U): located in, EXP PMID:18752624
